# sensory perception (GO:0007600)

Organism: Caenorhabditis elegans
Source: WormEnrichr library Coexpression Predicted GO Biological Process 2018
Set type: genes predicted for the term from their co-expression with genes already linked to it

Genes (200):
aat-5 abts-3 acr-12 acr-19 acr-2 acy-1 acy-2 aex-3 aex-6 amt-3 avr-14 bug-1 cab-1 cal-4 camt-1 cat-1 ccb-1 cdk-14 cdka-1 cdkl-1 ceh-18 cha-1 che-12 cho-1 cka-2
ckk-1 ckr-2 cle-1 clip-1 cmk-1 cpna-4 cpna-5 daf-37 daf-5 daf-7 dgk-1 dlk-1 dop-1 dop-2 dop-3 dop-5 dyc-1 dyn-1 eat-4 egl-19 egl-2 egl-21 egl-23 egl-36 egl-8
F10E7.9 F21D12.3 F43C9.2 F54C9.7 flp-1 flp-18 flp-7 flp-9 frm-3 gar-1 gar-2 gar-3 gbb-1 gbb-2 gcy-32 gcy-8 glc-3 glr-1 glr-5 gnrr-4 gpa-3 gpa-7 gpcp-1 hif-1 ida-1
inpp-1 irk-1 jnk-1 jph-1 jun-1 kcc-2 kcnl-2 kin-1 kin-2 kin-29 klu-1 klu-2 kvs-1 lgc-38 lgc-39 lgc-4 lgc-41 lgc-46 lgc-56 lgc-57 lgc-58 lin-14 lin-2 lite-1 lron-14
madd-4 mapk-15 marc-5 mec-1 mec-17 mec-18 mec-2 mec-3 mec-4 mec-7 mec-9 mef-2 mgl-2 mgl-3 mps-1 nca-2 ncx-4 nlp-1 nlp-14 npr-16 npr-18 npr-27 npr-28 npr-3 olrn-1
pde-1 pde-3 pde-4 pdfr-1 plc-1 ptl-1 ptp-3 qui-1 rab-3 rab-37 rbf-1 rga-6 rgs-3 rimb-1 sad-1 saeg-1 sbt-1 scd-2 sem-4 ser-2 ser-3 ser-7 slo-1 slo-2 snet-1
sng-1 snn-1 snt-1 snt-3 snt-4 snt-5 snt-7 sol-1 sulp-1 syd-1 tag-180 tax-6 tbc-16 tbc-18 tbc-8 tig-2 tom-1 tpa-1 trk-1 trp-1 trp-2 twk-17 twk-29 twk-43 tyra-2
tyra-3 ubc-17 unc-10 unc-103 unc-104 unc-13 unc-14 unc-17 unc-18 unc-2 unc-25 unc-36 unc-41 unc-43 unc-47 unc-49 unc-58 unc-64 unc-7 unc-73 unc-77 unc-79 unc-8 unc-80 unc-9
